# Fibular aplasia

Organism: Homo sapiens
Source: Enrichr library Rare Diseases AutoRIF Gene Lists
Set type: genes associated with a disease
Resource: https://amp.pharm.mssm.edu/geneshot/

Genes (112):
ABR, ADA, AFF3, ALPL, AMER1, ANG, ARC, BCR, BHLHA9, BMP2, BMP7, BMPR1B, BOLL, C2, C3, C5, C6, CAD, CAST, CD1A, CD34, CD68, CD99, CDKAL1, CFD,
CRLF2, CRP, CYP11B2, E2F3, ECD, EVX2, EXT1, F2, FAH, FAM20C, FAS, FES, FGF3, FGFR3, FH, FLNA, FLNB, GDF5, GLI3, HDAC8, HOXA9, HOXC11, HOXD13, HP, ID4,
INHA, ISM1, ISM2, KIN, KY, LAT, LIFR, LSS, MAL, MBOAT1, MDK, MSN, MTX2, NAPB, NES, NF1, NIPBL, NOTCH2, NOTCH3, NPS, OSCAR, PALM, PAM, PAX3, PDF,
PIP, PITX1, PITX2, PITX3, PKD2, PMP22, PNP, POLE, PTER, PTH, RAD21, RAN, RB1, SACS, SARS1, SHH, SHOX, SKI, SMC1A, SMC3, SMO, SMOC1, SOX11, SOX4, SPARC,
SPR, SPRED1, STS, TBX4, TP63, TREM2, TRPS1, TYROBP, UBC, VIP, WNT10B, WNT7A
